Organism: Rattus norvegicus
Source: Alliance of Genome Resources disease annotations
Evidence codes: IEP expression pattern

Associated genes (2):
- Casp3 (caspase 3): marker, IEP PMID:29250764
- Gpx3 (glutathione peroxidase 3): marker, IEP PMID:24440694

Disease: spermatic cord torsion
The twisting of the SPERMATIC CORD due to an anatomical abnormality that left the TESTIS mobile and dangling in the SCROTUM. The initial effect of testicular torsion is obstruction of venous return. Depending on the duration and degree of cord rotation, testicular symptoms range from EDEMA to interrupted arterial flow and testicular pain. If blood flow to testis is absent for 4 to 6 h, SPERMATOGENESIS may be permanently lost.
Identifier: DOID:11996
Synonyms: spermatic cord torsions; testicular torsion; testicular torsions; torsion of testicle; torsion of testicular cord; torsion of testis
Parent terms: is a testicular disease; is a male reproductive system disease
